Organism: Canis lupus familiaris
Source: Gene Ontology annotations
Aspect: biological process
Evidence codes: IBA biological aspect of ancestor; IEA electronic annotation

Genes annotated directly (1):
- RADX (RPA1 related single stranded DNA binding protein, X-linked): involved in, IBA

Genes annotated directly: involved in, IEA (15):
- ACTR8 (actin related protein 8)
- C11orf54
- CDK9 (cyclin dependent kinase 9)
- INO80 (INO80 complex ATPase subunit)
- INO80C (INO80 complex subunit C)
- INO80D (INO80 complex subunit D)
- NFRKB (nuclear factor related to kappaB binding protein)
- RIOX1 (ribosomal oxygenase 1)
- RUVBL1 (RuvB like AAA ATPase 1)
- RUVBL2 (RuvB like AAA ATPase 2)
- SETD7 (SET domain containing 7, histone lysine methyltransferase)
- SGF29 (SAGA complex associated factor 29)
- TFPT (TCF3 fusion partner)
- USP1 (ubiquitin specific peptidase 1)
- YY1 (YY1 transcription factor)

Further genes annotated to more specific terms (106):
- ABL1 (ABL proto-oncogene 1, non-receptor tyrosine kinase)
- ABRAXAS1 (abraxas 1, BRCA1 A complex subunit)
- ACTL6A (actin like 6A)
- ATM (ATM serine/threonine kinase)
- AUNIP (aurora kinase A and ninein interacting protein)
- AXIN2 (axin 2)
- BABAM1 (BRISC and BRCA1 A complex member 1)
- BABAM2 (BRISC and BRCA1 A complex member 2)
- BRCA1
- BRD8 (bromodomain containing 8)
- CCDC117 (coiled-coil domain containing 117)
- CEBPG (CCAAT enhancer binding protein gamma)
- CGAS (cyclic GMP-AMP synthase)
- CREBBP (CREB binding protein)
- CYREN (cell cycle regulator of NHEJ)
- DEK (DEK proto-oncogene)
- DHX9 (DExH-box helicase 9)
- DMAP1 (DNA methyltransferase 1 associated protein 1)
- DYRK1A (dual specificity tyrosine phosphorylation regulated kinase 1A)
- EGFR (epidermal growth factor receptor)
- EP300 (E1A binding protein p300)
- EP400 (E1A binding protein p400)
- EPC2 (enhancer of polycomb homolog 2)
- EYA1 (EYA transcriptional coactivator and phosphatase 1)
- EYA2 (EYA transcriptional coactivator and phosphatase 2)
- EYA3 (EYA transcriptional coactivator and phosphatase 3)
- EYA4 (EYA transcriptional coactivator and phosphatase 4)
- FANCB (FA complementation group B)
- FBH1 (F-box DNA helicase 1)
- FGF10 (fibroblast growth factor 10)
- FIGNL1 (fidgetin like 1)
- FIRRM (FIGNL1 interacting regulator of recombination and mitosis)
- FOXM1 (forkhead box M1)
- FUNDC2 (FUN14 domain containing 2)
- HDAC10 (histone deacetylase 10)
- HDGFL2 (HDGF like 2)
- HELB (DNA helicase B)
- HMGB1 (high mobility group box 1)
- ING3 (inhibitor of growth family member 3)
- KAT7 (lysine acetyltransferase 7)
- KLHL15 (kelch like family member 15)
- KMT5C (lysine methyltransferase 5C)
- LOC100688177 (protein DEK-like)
- LOC119868036 (ubiquitin-conjugating enzyme E2 variant 2)
- LOC119877539 (ubiquitin-conjugating enzyme E2 N)
- LOC491791 (serine/threonine-protein phosphatase 4 regulatory subunit 3B-like)
- LOC610150 (lys-63-specific deubiquitinase BRCC36-like)
- MAD2L2 (mitotic arrest deficient 2 like 2)
- MAGEF1 (MAGE family member F1)
- MBTD1 (mbt domain containing 1)
- MGMT (O-6-methylguanine-DNA methyltransferase)
- MORF4L2 (mortality factor 4 like 2)
- MRE11
- MRGBP (MRG domain binding protein)
- NPAS2 (neuronal PAS domain protein 2)
- OOEP (oocyte expressed protein)
- OTUB1 (OTU deubiquitinase, ubiquitin aldehyde binding 1)
- OTUB2 (OTU deubiquitinase, ubiquitin aldehyde binding 2)
- PARP1 (poly(ADP-ribose) polymerase 1)
- PARP3 (poly(ADP-ribose) polymerase family member 3)
- PARPBP (PARP1 binding protein)
- PCNA (proliferating cell nuclear antigen)
- PELI1 (pellino E3 ubiquitin protein ligase 1)
- PLK1 (polo like kinase 1)
- PNKP (polynucleotide kinase 3'-phosphatase)
- POLQ (DNA polymerase theta)
- PPP4C (protein phosphatase 4 catalytic subunit)
- PPP4R2 (protein phosphatase 4 regulatory subunit 2)
- PPP4R3A (protein phosphatase 4 regulatory subunit 3A)
- PPP4R3B (protein phosphatase 4 regulatory subunit 3B)
- PRKCD (protein kinase C delta)
- PRKCG (protein kinase C gamma)
- PRKDC (protein kinase, DNA-activated, catalytic subunit)
- PRMT1 (protein arginine methyltransferase 1)
- RAD50
- RAD51 (RAD51 recombinase)
- RIF1 (replication timing regulatory factor 1)
- RMI2 (RecQ mediated genome instability 2)
- RNF168 (ring finger protein 168)
- RNF169 (ring finger protein 169)
- RPS3 (ribosomal protein S3)
- RTEL1 (regulator of telomere elongation helicase 1)
- SENP3 (SUMO specific peptidase 3)
- SETD2 (SET domain containing 2, histone lysine methyltransferase)
- SHLD1 (shieldin complex subunit 1)
- SHLD2 (shieldin complex subunit 2)
- SIRT6 (sirtuin 6)
- SKP2 (S-phase kinase associated protein 2)
- SLF1 (SMC5-SMC6 complex localization factor 1)
- SLF2 (SMC5-SMC6 complex localization factor 2)
- SMCHD1 (structural maintenance of chromosomes flexible hinge domain containing 1)
- SPIRE1 (spire type actin nucleation factor 1)
- SPIRE2 (spire type actin nucleation factor 2)
- TERF2IP (TERF2 interacting protein)
- TEX15 (testis expressed 15, meiosis and synapsis associated)
- TMEM161A (transmembrane protein 161A)
- TP53BP1 (tumor protein p53 binding protein 1)
- TRIM28 (tripartite motif containing 28)
- TWIST1 (twist family bHLH transcription factor 1)
- UBQLN4 (ubiquilin 4)
- UIMC1 (ubiquitin interaction motif containing 1)
- VPS72 (vacuolar protein sorting 72 homolog)
- WRAP53 (WD repeat containing antisense to TP53)
- XRCC1
- ZCWPW1 (zinc finger CW-type and PWWP domain containing 1)
- ZNF365 (zinc finger protein 365)

GO term: regulation of DNA repair
Any process that modulates the frequency, rate or extent of DNA repair.
Identifier: GO:0006282
Parent terms: is a regulation of DNA metabolic process; is a regulation of cellular response to stress
Regulates: regulates DNA repair
Child terms with annotated genes: regulation of mismatch repair (4); negative regulation of DNA repair (29); positive regulation of DNA repair (77); regulation of base-excision repair (3); regulation of double-strand break repair (78); regulation of nucleotide-excision repair (3)
